glycosphingolipid biosynthesis lactoseries
Homo sapiens, Harmonizome dataset KEGG Pathways

Set type: pathway
Association: protein-pathway associations from curated pathways
Measurement: association by literature curation

Genes (10):
ABO, B3GALT1, B3GALT2, B3GALT5, B3GNT5, FUT1, FUT2, FUT3, ST3GAL3, ST3GAL4
